# regulation of Rab protein signal transduction

Organism: Xenopus tropicalis
Source: Gene Ontology annotations
Aspect: biological process
Evidence codes: IBA biological aspect of ancestor

Any process that modulates the frequency, rate or extent of Rab protein signal transduction.

Genes annotated directly: involved in, IBA (4):
dennd4c, madd, dennd4b, dennd4a

Identifier: GO:0032483
Parent terms: is a regulation of small GTPase mediated signal transduction
Regulates: regulates Rab protein signal transduction
